# negative regulation of focal adhesion assembly

Organism: Homo sapiens
Source: miEAA, miRPathDB GO Biological process mature

microRNAs (11):
hsa-miR-152-3p hsa-miR-22-3p hsa-miR-1-3p hsa-miR-492 hsa-miR-205-5p hsa-miR-429 hsa-miR-29c-3p hsa-miR-200c-3p hsa-miR-182-5p hsa-miR-200a-3p hsa-miR-23b-3p
